Organism: Caenorhabditis elegans
Source: WormEnrichr library InterPro Domains 2019
Set type: genes whose proteins contain a domain or belong to a family

Genes (9):
cya-1 cye-1 cyy-1 cit-1.2 cyb-3 cyb-1 cic-1 cit-1.1 cyd-1

Gene set: Cyclin, N-terminal
